GO term: regulation of cold-induced thermogenesis
Species: Mus musculus
Database: Gene Ontology annotations
Description: Any process that modulates the frequency, rate or extent of cold-induced thermogenesis.
Identifier: GO:0120161
Parent terms: is a regulation of multicellular organismal process
Regulates: regulates cold-induced thermogenesis
Child terms with annotated genes: positive regulation of cold-induced thermogenesis (102); negative regulation of cold-induced thermogenesis (48)
Aspect: biological process
Evidence codes: IMP mutant phenotype

Genes annotated directly (3):
- Pwwp2b (PWWP domain containing 2B): involved in, IMP PMID:34180153
- Slc25a44 (solute carrier family 25, member 44): involved in, IMP PMID:31435015
- Dhrs7b (dehydrogenase/reductase 7B): acts upstream of or within, IMP PMID:28930673

Further genes annotated to more specific terms (149):
Cxcr4, Oxtr, Pth2r, Acot13, Zfp516, Gpr3, Ogt, Oma1, Npr3, Kdm1a, Fabp5, Cd36, Ebf2, Decr1, G0s2, Zfp423, Alms1, Adipor2, Sln, Lcn2, Elovl3, Tfe3, Tlr4, Stat6, Hoxc10,
Nr1d1, Cav1, Rheb, Fabp4, Stk11, Hcrt, Kdm6b, Acadl, Ache, Plac8, Syk, Scd1, Wnt10b, Prkab2, Oxt, Atf4, Ppargc1a, Tle3, Ddit3, Ccr2, Hsf1, Lpin1, Lepr, Adam17, Zbtb7b,
Cnot3, Cebpb, Ucp3, Adipoq, Gatm, Arrdc3, Nrdc, Cpt2, Mfn2, Irf4, Dock7, Mfap2, Pemt, Fgf21, Pctp, Acvr2b, Trpm8, Plcl2, Lgr4, Alpl, Hadh, Sirt6, Nr1h2, Apc, Gnas,
Vegfa, Aldh1a1, Il13, Il18, Dync1h1, Actn3, Ip6k1, Ffar4, Tshr, Sfxn5, Cidea, Il18r1, Prdm16, Rb1, Adrb2, Gadd45g, Qki, Fh1, Epas1, Appl2, Flcn, Phox2b, Dbh, Il4, Kdm3a,
Cmklr1, Acot11, Jak2, Per2, Lama4, Ucp2, Pdgfc, Igf1r, Prkab1, Ghrl, Il15, Adrb1, Abhd6, Grb10, Ehmt1, Letmd1, Elovl6, Esrrg, Il4ra, Notch1, Map2k6, Hdac3, Pgam5, Nova1, Adamts5,
Rbpj, Ksr2, Nova2, Lep, Foxc2, Plcl1, Dio2, Lnpep, Prlr, Nr1h3, Gja1, Adipor1, Acsl1, Bscl2, Trpv2, Ppargc1b, Thra, Ybx2, Bmal1, Smarca4, Ucp1, Adcyap1, Id1, Adrb3
